# sensory perception of mechanical stimulus

Organism: Bos taurus
Source: Gene Ontology annotations
Aspect: biological process
Evidence codes: IEA electronic annotation

The series of events required for an organism to receive a sensory mechanical stimulus, convert it to a molecular signal, and recognize and characterize the signal. This is a neurological process.

Genes annotated directly (1):
- TMC7 (transmembrane channel like 7): involved in, IEA

Further genes annotated to more specific terms (72):
ADGRV1 ATP2B2 ATP6V0A4 ATP8B1 CABP2 CABP4 CDC14A CEACAM16 CHRNA10 CLIC5 CLRN1 CLRN2 CLRN3 COCH COL11A2 COL1A1 COL2A1 EPS8L2 ESPNL GRAP GRM7 GRXCR1 GRXCR2 HOXA1 KCNMA1
KCNQ1 KIT LHFPL3 LHFPL4 LHFPL5 LOXHD1 LRP2 MIR324 MIR342 MIR455 MYH1 MYH14 MYO1A MYO3A MYO3B MYO7A NIPBL OTOF OTOS P2RX2 PCDH15 PJVK PTPRQ RAB3A RIPOR2
SCN10A SCN11A SCN1A SLC26A5 SLC52A3 SNAI2 SOD1 STX4 TECTA TFAP2A TMC2 TMEM120A TMEM63B TMEM87A TMIE TMPRSS3 TPRN TRPA1 USH1C USH1G WFS1 WHRN

Identifier: GO:0050954
Synonyms: mechanosensory perception; perception of mechanical stimulus
Parent terms: is a sensory perception
Child terms with annotated genes: sensory perception of sound (65); detection of mechanical stimulus involved in sensory perception (12); sensory perception of touch (2)
